# ZNF280D (zinc finger protein 280D)

Organism: Homo sapiens
Source: ChEA3, Enrichr query co-occurrence library
Content: the 300 genes that most often appear with the factor in gene lists submitted for enrichment analysis

Co-occurring genes (298):
NCOA3, EGR1, HOOK2, CTDSP2, LRIG1, PDPK1, PXDN, TCF12, CHD9, BAZ2B, BHLHE40, POLR1G, ZNF638, COLEC11, TXNIP, MBNL1, ATRX, PIK3R1, CHD6, JMJD1C, ATM, ATOSA, DDR2, SENP7, NFIB,
SENP6, DPYSL2, BPTF, KLHL24, PIGU, MBNL2, ADD3, PHIP, ARID5B, ZNF292, BRWD1, BCLAF1, AURKB, OSBPL8, SGK1, TIA1, NR3C1, DST, ZMYND8, ZNF148, INSL6, CD44, VPS13C, NIPBL, HNRNPU,
EEA1, ERBIN, ZNF644, TBL1XR1, HHAT, NF1, STAG2, PNISR, NRIP1, KMT5B, SERPINB8, PTBP2, ZMYM2, THBS1, PRKCSH, NKTR, VCAN, CCDC88A, ZFYVE16, RFX7, ATXN1, LPP, ANKRD12, FANCA, GNPDA1,
AHNAK, SLC38A2, ZBTB20, FLNB, LUC7L3, OXR1, BBX, ZEB1, DMXL1, ATP2B4, SMIM29, SLC38A1, PRKACB, DDIT4, MBTD1, LYST, TSC22D1, CCNG2, PCDHB16, XRN1, FOS, FNDC3A, TCF7L2, PHF3, RICTOR,
PCMTD1, SLTM, RESF1, AKAP9, KAT6B, PTEN, LCOR, ADNP, HOOK1, TASOR, DMTF1, TMEM106B, CELSR1, SATB1, MSI2, RASA1, PRNP, AKAP11, ROCK2, SP3, ARHGAP12, NR2F2, PKN1, ZFHX3, SYNE1,
ARHGAP5, SLC4A7, C2CD5, SMARCAD1, WNK1, ARID4B, SSBP2, HECA, RORA, TRPS1, ARID2, MCM2, CHEK2, FOXP1, KRCC1, SMARCA2, GSN, MEF2A, CHD2, THOC2, REV3L, BCL6, ZNF518A, MACF1, PRDM2,
IL6ST, DUSP6, TNPO1, LIMA1, MATR3, POLR1B, TRIM2, CADPS2, ABLIM1, PDS5B, CLASP2, BLTP1, NFIA, TRAF3, SOS1, NR1D2, QKI, DOCK10, ALCAM, RUNX1, ITM2C, WSB1, SCAF11, MEIS2, ETNK1,
RALGAPA1, NREP, ZBTB38, TGFBR2, PPP1R12A, TP53INP1, SP100, TTC14, FAM13A, ARID4A, VEGFA, ABCA1, KMT2C, PPFIBP1, UTRN, MAP3K1, SREK1, PREPL, CDKN1A, PDE4DIP, CAMK2D, MEF2C, CSNK1G3, SMC4, SESN1,
ZFP36L1, PBRM1, ZFP36L2, SPRED1, FRYL, PIK3C2A, HOOK3, DLEC1, ANK3, GCC2, MLLT10, PDS5A, HELZ, SPTBN1, CD47, ITGA6, ZZZ3, CITED2, SUZ12, PBX1, CNTRL, DIDO1, JUN, MYO5A, HIF1A,
DDX17, PLPPR3, CREB1, KAT2B, ZNF91, IGFBP5, PALLD, CCPG1, PHF20L1, ASPH, ETS1, ICE2, TMPO, MYCBP2, KMT2A, RAB11FIP2, MGAM, MLF2, TENT4A, ANKRD28, SVIL, TLK1, NFAT5, GOLGA4, MTSS1,
LBR, GDNF, FBN1, PDLIM5, IGF1R, PHLDA1, DICER1, SMCHD1, SYNE2, JADE1, PSIP1, SMAD3, NSD1, TNRC6B, CBX5, MAP4K3, KLF9, RERE, NRP1, PTK2, FAM13B, SLC7A11, CASD1, GLCCI1, SYTL2,
CCND1, MTUS1, BCL11A, B3GNT2, CLK4, ZMYND11, LRRFIP1, GLS2, EPRS1, FUBP1, N4BP2L2, PLEKHA5, AKAP13, KITLG, APP, PDCD4, CIRBP, FNDC3B, RBPJ, ID2, KTN1, UBR5, ZNF302
